GO term: regulation of steroid biosynthetic process
Species: Danio rerio
Database: Gene Ontology annotations
Description: Any process that modulates the frequency, rate or extent of the chemical reactions and pathways resulting in the formation of steroids, compounds with a 1,2,cyclopentanoperhydrophenanthrene nucleus.
Identifier: GO:0050810
Synonyms: regulation of steroid anabolism; regulation of steroid biosynthesis; regulation of steroid formation; regulation of steroid synthesis; regulation of steroidogenesis
Parent terms: is a regulation of steroid metabolic process; is a regulation of lipid biosynthetic process
Regulates: regulates steroid biosynthetic process
Child terms with annotated genes: positive regulation of steroid biosynthetic process (3); negative regulation of steroid biosynthetic process (2); regulation of bile acid biosynthetic process (1); regulation of steroid hormone biosynthetic process (1); regulation of sterol biosynthetic process (5); regulation of estrogen biosynthetic process (1)
Aspect: biological process
Evidence codes: IBA biological aspect of ancestor

Genes annotated directly (1):
- star (steroidogenic acute regulatory protein): involved in, IBA

Further genes annotated to more specific terms (8):
fgf1a, fgfr4, samhd1a, erlin2, erlin1, cyp19a1a, cyp11a1.2, scap
